Organism: Homo sapiens
Source: DSigDB
Evidence: approved drug, PubChem bioassay activity

Targets (21):
- ALOX15 (arachidonate 15-lipoxygenase): Potency 12.5893 uM
- AR (androgen receptor): Potency 0.001 uM; Potency 0.0042 uM; AR Potency (uM) 0.00748408 uM; AR Potency (uM) 0.0149601 uM
- CYP19A1 (cytochrome P450 family 19 subfamily A member 1): Potency 0.0017 uM; Potency 0.0944 uM
- CYP1A2 (cytochrome P450 family 1 subfamily A member 2)
- CYP2D6 (cytochrome P450 family 2 subfamily D member 6 (gene/pseudogene))
- CYP3A4 (cytochrome P450 family 3 subfamily A member 4)
- ESR1 (estrogen receptor 1): Ratio Potency (uM) 0.00408554 uM; Potency 0.0106 uM; ER Potency (uM) 0.0133088 uM; Potency 0.0134 uM
- GAPDH (glyceraldehyde-3-phosphate dehydrogenase)
- HTT (huntingtin): Potency 0.0316 uM
- NR1H4 (nuclear receptor subfamily 1 group H member 4)
- NR3C1 (nuclear receptor subfamily 3 group C member 1): Potency 0.1122 uM; Potency 0.1259 uM; Potency 0.1345 uM
- NRP2 (neuropilin 2)
- PPARD (peroxisome proliferator activated receptor delta): Potency 0.0017 uM; Potency 0.0119 uM
- PPARG (peroxisome proliferator activated receptor gamma)
- RAD51 (RAD51 recombinase): Mean IC50 32.1 uM
- RORC (RAR related orphan receptor C): Potency 0.0266 uM
- RXRA (retinoid X receptor alpha): Potency 0.0141 uM; Potency 0.0316 uM
- TDP1 (tyrosyl-DNA phosphodiesterase 1): Potency 0.006 uM; Potency 0.0067 uM
- THRB (thyroid hormone receptor beta): Potency 0.0501 uM
- TP53 (tumor protein p53): Ratio Potency (uM) 0.00227757 uM; Potency 0.0027 uM; Potency 0.0053 uM; Ratio Potency (uM) 0.00630862 uM
- VDR (vitamin D receptor): Potency 44.6684 uM

Compound: DACTINOMYCIN
